# regulation of T cell anergy

Organism: Gallus gallus
Source: Gene Ontology annotations
Aspect: biological process
Evidence codes: IEA electronic annotation

Any process that modulates the frequency, rate, or extent of T cell anergy.

Genes annotated directly (1):
- PHLPP1 (PH domain and leucine rich repeat protein phosphatase 1): involved in, IEA

Identifier: GO:0002667
Synonyms: regulation of T lymphocyte anergy; regulation of T-cell anergy; regulation of T-lymphocyte anergy
Parent terms: is a regulation of T cell tolerance induction; is a regulation of lymphocyte anergy
Regulates: regulates T cell anergy
